Organism: Homo sapiens
Source: Harmonizome dataset CTD Gene-Chemical Interactions
Set type: chemical
Association: gene-chemical associations by manual literature curation
Measurement: association by literature curation

Genes (9):
- CES1 (carboxylesterase 1)
- DRD2 (dopamine receptor D2)
- EGR1 (early growth response 1)
- HTR1A (5-hydroxytryptamine receptor 1A)
- HTR2A (5-hydroxytryptamine receptor 2A)
- HTR2C (5-hydroxytryptamine receptor 2C)
- KCNH2 (potassium voltage-gated channel subfamily H member 2)
- PRL (prolactin)
- SLC6A4 (solute carrier family 6 member 4)

Set: aripiprazole
A quinolone that has formula C23H27Cl2N3O2. (Chemical Entities of Biological Interest Ontology, CHEBI_31236)
Link: http://ctdbase.org/detail.go?type=chem&acc=C094645
